Congenital muscular dystrophy with intellectual disability
Homo sapiens, Orphanet rare diseases and associated genes

A rare, genetic, congenital muscular dystrophy due to dystroglycanopathy disorder characterized by a wide phenotypic spectrum which includes hypotonia and muscular weakness present at birth or early infancy and delayed or arrested motor development, associated with mild to severe intellectual disability and variable brain abnormalities on neuroimaging studies. Feeding difficulties, joint and spinal deformities, respiratory insufficiency, and ocular anomalies (e.g. strabismus, retinal dystrophy, oculomotor apraxia) may be associated. Decreased or absent alpha-dystroglycan on immunohistochemical muscle staining and elevated serum creatine kinase are observed.

Identifier: ORPHA:370968
Parent terms: is a Disorder of O-mannosylglycan synthesis; is a Congenital disorder of glycosylation with neurological involvement; is a Congenital muscular dystrophy due to dystroglycanopathy; is a Rare syndromic intellectual disability without multiple congenital anomalies/dysmorphic syndrome

Associated genes (5):
- FKRP (fukutin related protein): disease-causing germline mutation(s), PMID:21397493
- GMPPB (GDP-mannose pyrophosphorylase B): disease-causing germline mutation(s), PMID:23768512 PMID:21397493
- LARGE1 (LARGE xylosyl- and glucuronyltransferase 1): disease-causing germline mutation(s), PMID:21397493
- POMT1 (protein O-mannosyltransferase 1): disease-causing germline mutation(s), PMID:21397493
- POMT2 (protein O-mannosyltransferase 2): disease-causing germline mutation(s), PMID:21397493
